Organism: Homo sapiens
Source: Human Phenotype Ontology gene annotations

Genes with this phenotype in their diseases (1):
- TRPS1 (transcriptional repressor GATA binding 1): trichorhinophalangeal syndrome type I (OMIM:190350); trichorhinophalangeal syndrome, type III (OMIM:190351)

Phenotype: Accelerated bone age after puberty
Identifier: HP:0002805
Parent terms: is a Accelerated skeletal maturation
